Gene set: dopamine transport
Species: Homo sapiens
Database: Harmonizome dataset GO Biological Process Annotations 2025
Description: The directed movement of dopamine into, out of or within a cell, or between cells, by means of some agent such as a transporter or pore. Dopamine is a catecholamine neurotransmitter and a metabolic precursor of noradrenaline and adrenaline. (Gene Ontology, GO_0015872)
Link: http://amigo.geneontology.org/amigo/term/GO:0015872
Set type: biological process
Association: gene-biological process associations from curated gene annotations
Measurement: association by literature curation

Genes (11):
- SLC29A3 (solute carrier family 29 member 3)
- TGM2 (transglutaminase 2)
- KPNA4 (karyopherin subunit alpha 4)
- SLC22A3 (solute carrier family 22 member 3)
- SLC6A3 (solute carrier family 6 member 3)
- SLC18A1 (solute carrier family 18 member A1)
- SLC22A1 (solute carrier family 22 member 1)
- SLC22A2 (solute carrier family 22 member 2)
- SLC29A4 (solute carrier family 29 member 4)
- SLC18A2 (solute carrier family 18 member A2)
- MAPK15 (mitogen-activated protein kinase 15)
